Organism: Mus musculus
Source: miEAA, GO Annotations indirect mature

microRNAs (54):
mmu-miR-1195 mmu-miR-124-3p mmu-miR-129-1-3p mmu-miR-129-2-3p mmu-miR-129-5p mmu-miR-136-5p mmu-miR-15a-5p mmu-miR-15b-5p mmu-miR-16-5p mmu-miR-1843b-5p mmu-miR-1907 mmu-miR-1948-3p mmu-miR-195a-5p mmu-miR-24-3p mmu-miR-291a-3p mmu-miR-294-3p mmu-miR-295-3p mmu-miR-298-5p mmu-miR-302a-3p mmu-miR-302b-3p mmu-miR-302d-3p mmu-miR-3057-5p mmu-miR-3058-5p mmu-miR-3060-3p mmu-miR-3067-5p
mmu-miR-3073a-5p mmu-miR-3082-5p mmu-miR-3087-3p mmu-miR-3089-5p mmu-miR-3098-5p mmu-miR-31-5p mmu-miR-3102-3p mmu-miR-322-5p mmu-miR-329-3p mmu-miR-343 mmu-miR-3470b mmu-miR-362-3p mmu-miR-425-5p mmu-miR-431-5p mmu-miR-466i-3p mmu-miR-497a-5p mmu-miR-503-5p mmu-miR-5107-5p mmu-miR-5120 mmu-miR-539-5p mmu-miR-665-3p mmu-miR-668-3p mmu-miR-669e-5p mmu-miR-677-5p mmu-miR-690
mmu-miR-706 mmu-miR-709 mmu-miR-759 mmu-miR-804

microRNA set: cornified envelope (GO:0001533)
